Organism: Macaca mulatta
Source: Gene Ontology annotations
Aspect: biological process
Evidence codes: IEA electronic annotation

Genes annotated directly (1):
- WEE2 (WEE2 oocyte meiosis inhibiting kinase): involved in, IEA

GO term: female pronucleus assembly
Assembly of the haploid nucleus of the unfertilized egg.
Identifier: GO:0035038
Parent terms: is a nucleus organization; is a organelle assembly; part of single fertilization
